Gene list: PMC3974425 F5
Species: Homo sapiens
Database: Enrichr library PFOCR Pathways 2023
Study: PMC3974425
Set type: genes read from a pathway figure of a published paper
Resource: https://pfocr.wikipathways.org/

Genes (23):
BAX, BCL2L1, CDH1, CTNNB1, DCC, EGF, EZR, FOS, JUN, MAPK8, MMP14, MMP2, MMP9, PIK3CA, PRKAR1A, PTGS2, RAC1, RHOA, RHOG, SRC, TGFB2, TNFRSF1A, TP53
